MDAMB436 BREAST TenPx12
Homo sapiens, Enrichr library CCLE Proteomics 2020

Set type: proteins with high abundance in a cell line or tissue by mass spectrometry
Resource: https://portals.broadinstitute.org/ccle

Genes (981):
ERCC6L DDR2 MAP3K2 ZNF274 ATG9B SPIN1 METTL5 USP14 MAP2K4 PRMT9 IL32 HBS1L RABGEF1 ZNRD2 FMNL2 UGT1A1 COMMD5 MAP4K2 MKRN2 GTPBP1 COL6A2 OASL RNASEH1 STRIP1 ICE2
USP16 LRRC40 FBXL18 KATNB1 RILPL1 STIL COMMD2 NEK1 FHIP2A PRKACA JAKMIP1 WIPI2 ACTR10 NFKBIE HECTD1 SMG1 LPCAT3 VPS13C DBNDD1 FARSB NFKBIA MSTO1 VAMP4 CCDC149 FGB
TSN MRC2 RIC8A ARL6 GPX1 C1GALT1C1 RAPGEF1 MMS19 MKNK1 TFIP11 WWC1 ZNF761 ZFAND5 SAA1 CCT8 USP5 HAUS3 CAND2 CENPE LRRC14 VPS51 PLEKHO2 TIPRL AFG1L ELP1
HTT GPSM1 EIF2S2 ARL8B CUL2 TXNIP ZYG11B TBC1D5 PHKA2 RNF14 IPO13 ITIH2 EIF1AD LHFPL2 SNX29 RAB28 CEP95 P3H1 PRDX6 PLOD3 TULP4 VMA21 USP19 TNK2 ARMCX3
EEF1A2 HEATR5A HECW2 TSLIG1 SIRPA PABPC4 MORC3 LAMB4 ACTR3B CILP2 COLGALT1 SLC25A31 DHX37 APBA1 DAGLB AFAP1L1 HELZ2 DRG1 PEX5 CDK1 ASB1 WASHC4 PTK2 MAPK8 TUT1
SNRNP200 CEP295 AIMP2 GCFC2 CYFIP1 PRKG2 CNTNAP1 UNC13A PLIN2 EPN1 GNL3L SETDB1 C7orf25 PGM1 TARS3 ASAP1 IBTK SRGAP2 LRRC31 MAEL FANCG CXCL6 METTL3 TTF1 ACHE
RBPMS2 IARS1 KLHL7 FIRRM RPTN CDC123 SIAH1 TMEM128 RRAGB GNPDA1 YWHAQ GET3 GTF2E1 MELK DPH6 STX11 TNFAIP3 PLA2G2A PDSS1 KDM8 TRNT1 TRPT1 TPM4 ERCC5 POLM
USP40 RIOK1 TNPO3 DNM1L CASP5 MAP2K1 CORO2B NAA15 ATP6V1D ELN RIOK2 OTUD7A H1-1 COL16A1 MZT2A ARMC9 DET1 FAM219A RFTN1 TBC1D7 EIF4E3 C9orf72 ABCF2 ECD OTC
DENND6A SETX ATP6AP2 LRMDA DGKQ CLIP1 CEP97 DDX3X KLHL26 DPP8 PSMA7 SHARPIN PPP2R3A PRPS1 CEP78 WNK1 DES PELO TTC7A DCLK1 TSR1 KATNBL1 RIN1 PI4KB RMND5B
FMNL3 SCYL1 SAMD9L MALT1 TUBE1 MAGEA8 RAD18 COMMD6 ACTR1B PARP12 NT5DC1 PLTP IFIH1 CTSL STK17A CHD1L COMMD4 TRMT112 PITPNA TLK1 PRMT3 ARHGAP10 PDCL3 SFR1 SLC35E1
CFAP36 GCN1 SORCS2 L1CAM ABCB8 COMMD8 CSRP2 TCP1 RHOJ ADPRH ITSN1 KNTC1 ARHGEF40 RABEPK YIF1B CXCL3 MAPRE2 DRG2 SEC24B MAPK7 ADM LTN1 FGFRL1 CERS1 CCDC93
FKBP15 QSER1 FANCI TUT7 ROGDI TTK RANBP6 EDEM1 ARFGEF2 GOLGA8H BUB1B CXorf38 IL1A CC2D1B HERC5 POLR3C APOL1 ABCA1 FERRY3 GLT8D2 NBEAL1 NTAN1 SH3GL2 RSAD2 PMS1
VPS29 ELAC2 FEN1 FSCN1 ASB3 ANPEP PCOLCE HGH1 HACL2 TNIP2 MYH10 ZCCHC24 SMYD4 TEAD4 FANCD2 SUGCT EIF5A CCT3 USP9X ARL6IP4 SNX8 EIF2S1 KIF14 EIF5B TRAF2
NCAPD3 GMPPA SLIT2 MOB1B RARS1 CDKN3 DOCK3 F8A1 ZWILCH IRAK1 UBA3 SLC6A6 SPHK1 ZNF419 SSBP4 TBC1D13 C1S AGPAT4 NAA10 DNAJC17 ZGPAT SLC39A13 EYA1 UAP1L1 CDK16
ATG7 ATG16L1 NEFH PTOV1 HDAC9 ANXA7 ANXA6 SPC25 TRUB1 TATDN3 SOAT1 GNPDA2 STRADB ZNF777 AK6 M6PR HYCC1 SCMH1 ADAT3 RGS17 UBE3A FAM50A PDCL BIN1 NUDC
KDM4C FERMT2 RAD51AP1 SH3BP2 MINK1 SYTL4 MICAL1 ECHDC1 PRKAA2 OSBPL6 ORC5 TUBGCP2 NASP IFIT1 ICAM1 CAP1 SEMA6D RCN3 CYB5R4 BRAF KATNA1 RUFY1 DXO CCT2 UCK2
MSH2 GFUS FRG1 MSN KTI12 PRKAA1 RHEB ADH5 TYW5 TRMT1 CCDC77 OSCP1 P3H3 NEDD4 FCHSD1 MAP1S WASHC5 L3HYPDH EIPR1 ROR2 TSEN2 DDX55 ACO1 PSME2 VPS13A
PDIA2 MAP3K3 CCDC22 POC1A WNT5B HAUS6 TEP1 RNF216 NGLY1 MAGEA10 IFT25 ZEB2 CBY1 USP38 CLDN18 ATP6V0C GAPVD1 SOD2 PRLR KDM5C PASK USP1 IFI44 GAS2L1 DDX31
CCNB2 RECQL4 FLNA TTL LGALS1 MAGEA4 SQSTM1 DPYSL3 SHCBP1 ARIH2 IPO11 POGLUT2 AMMECR1L LIN9 BRAT1 CCNB3 TONSL DYNC1I2 BUB1 IFT122 RENBP ANP32E PSMB4 TAF1B NMT2
ABL2 SH3PXD2B MASTL TFG BTBD1 CSPG4 SLITRK5 NDC80 GPRASP1 TRIM32 DIAPH3 TNNT2 AP4B1 RAB3B ZDHHC7 CKAP5 GLRX3 TBC1D23 ASPHD1 RTEL1 PACS1 EFCAB7 EIF2AK2 PRAME CENPW
TCEANC2 MLH1 DCUN1D4 FAM76A PPP4R3B TBC1D15 SLC2A3 TLN1 IFRD2 VPS35 WDR91 H2AB2 INPP4A SLC19A2 IPPK PLCG1 AGTPBP1 CLIP2 SEC31A CDAN1 VIM ACOX3 CSE1L EGFL7 EIF2S3
FANCF ABCE1 GBP1 UBE4B ITPKA NAMPT NRDC BICD2 C1GALT1 HRH1 SIGLEC5 PLS3 CRBN PKN3 VPS37A GPR155 TFF3 HYPK RASA3 SPART CNTLN STK31 UBE2E2 METTL21A NUF2
PTX3 TPST2 USP8 VPS26C TRMT11 GLYATL2 FXR2 DCLK3 DCLK2 DHX29 ZSWIM8 ADGRE5 FANCA KBTBD2 STX10 GREM1 RBPJ DOCK11 MPP1 ARHGEF2 KLHDC8B FMNL1 RAB29 POT1 ECPAS
LATS1 LSM10 PEX19 PAICS ANTXR1 MACF1 FABP2 SYNC RBSN UBA1 DHX57 SAR1A DNAJC8 VAMP7 CASP8 CCT4 SH2D5 AP4E1 CERT1 ADD2 BUD23 UBR3 PKN1 TUB CDCA7L
PLCG2 VPS9D1 ACOT7 DNAAF5 GMIP HUS1 THUMPD3 EVA1A GFPT2 ZSWIM9 CHML RNF146 CDIP1 BNIP3 DPYSL4 FAF1 CDKN2A RASSF8 DDX39A EEF1A1P5 AKR1B1 CCT5 SULT1C2 EIF2AK4 OIP5
UROD TEX30 UBE2A WDR35 RPA1 SLC35B4 NEK3 SERINC1 ANO2 PKN2 ATG5 TMCO6 NXN VPS26A WDR6 CRMP1 FAM53C PDE12 RAD1 NCKIPSD LACTB POLR1F AP5Z1 PDCD6IP DMKN
PHF19 CEP43 HERC2 SAMTOR PRKAG1 VPS50 PTPRB PTPN23 MSH6 DHPS HSPBAP1 C8orf33 STRAP GTF3C4 TYW3 NACA4P AMDHD2 GDI1 WDR81 KLHDC4 RAC1 CYC1 HAUS7 SAR1B LIX1L
IL15RA NEURL4 METTL25 CRTAP HAUS8 SPC24 ANKRD28 LMF1 PAQR4 TUBGCP5 RAD23A KPNA5 ZCCHC4 TUBA1C CCT7 CTSB RABEP1 STK10 XPO6 UBA5 HAT1 HEMK2 LARS1 RAF1 NACC1
TXNDC9 SERPINE2 RABGGTB ARHGAP17 MANEA ATP6V1H QARS URGCP DTWD1 GALT HSH2D FRYL ARL13B NTMT1 CUL4A NCS1 REL C2orf42 NAV2 DYNLT3 PARVB UCKL1 FAN1 RAD54L2 HIPK3
DPYD AKT3 ATP6V1A CDK14 ALPK2 DENND2B EFL1 SMARCAL1 MOCS2 EVC2 IQSEC1 STX2 TYMP SRP14 TRMT1L CEP55 GSDME HAUS5 AP4M1 ASL TSNARE1 SPAG17 MLLT11 CCT6A TPP2
ZEB1 HAUS4 STAMBP AIRIM ARHGEF4 HK1 GMPPB BRI3 RELB MARK1 SNRK NFKB2 RHPN1 ERI1 ZBTB8A CIP2A SLC9A6 SHQ1 UBAC1 PLK1 IRAK2 PARP10 BHMT2 GET4 CPNE1
EIF4A1 PANK3 TUSC2 GPC6 PPP2R2D SLK PLIN4 GNAZ CEP20 PGM3 NAPRT RELA SAC3D1 CPNE8 NAA50 TCP11L1 SLC25A35 MPV17L2 PAFAH1B1 DYNC1H1 IGF2R OSBP2 PANX2 MYO9B ATP6V0A2
E2F1 PLA2G4A SIPA1 NAE1 COMMD10 AP1M1 FARSA ATP2B2 HARS1 UBR1 ARHGEF10 AFAP1 KATNAL1 ACBD6 TUT4 ELMO2 NTN1 AKIP1 ZMIZ1 KLHDC7B EPM2AIP1 MON1A ERI3 TMEM175 TBC1D31
PRIM2 PAX3 GART CYP1B1 CEP41 OXSR1 GBP3 PRIMPOL CCDC88A TNPO2 ANK2 HK2 DNAJC15 FAP FMO4 TAF1D SESTD1 MYH7 GBE1 ANKRD13D GRK5 MAP3K6 TAF1A TMEM165 WASH2P
TTC4 COMMD1 TAF1C MCTS1 PSMA8 CYP4V2 FBXL6 C6orf136 CACYBP TTC21B ZC3HAV1 RPUSD2 MAP7D1 VPS53 SSNA1 LRRC57 DVL2 FAM186A AFG2B ANO8 IGSF1 NCK1 UBE3C CPAP DCDC1
SRPX MAP3K20 EPRS1 UBR4 AMMECR1 ARMCX1 PRKACB DOCK7 ABCA7 NRBF2 GGT5 MTMR14 NDEL1 TULP3 RETREG1 CLUH RHBDD3 NOCT CHM COLGALT2 DCAF6 UST FBLN2 PARP2 DCTN4
METTL2A PHKG2 DNAJC13 MTMR2 RAD51 CIAO2A VPS35L RIT1 IPO7 AASDH SOS1 UBOX5 ITIH3 DYNC1LI1 AP4S1 NCAPG2 FOCAD BICD1 PFAS ARAP1 WNK2 RNF31 FBXW8 CAP2 KDM5D
OPLAH PMS2 NSMAF SH3GLB1 POC5 VPS52 NME4 ABTB2 TLNRD1 EPS15L1 GPN2 SEMA3C OPTN GAK CAPN7 RAB3IL1 PSME4 ZMYM1 PTP4A3 EML3 WDR76 RIGI TBC1D9B SLC14A1 PPP2R3C
HMGB3 SNX9 TPK1 MAPKAPK3 GTF2E2 ANXA1 MTMR6 CCDC154 CERCAM SLC71A2 C1R FTSJ1 TOE1 XPO1 ZNF12 NHLRC2 MDH1 DNAJB4 DUOX1 AFG2A GSDMD UCK1 ATG12 UBE2S CUL1
DAB2 COMMD7 PROS1 RECK FGF2 DOK1
